Organism: Homo sapiens
Source: Probes & Drugs

Targets (4):
- IGF1R (insulin like growth factor 1 receptor): biochemical pActivity 6.05
- KDR (kinase insert domain receptor): biochemical pActivity 5.94; cellular pActivity 6.04
- MET (MET proto-oncogene, receptor tyrosine kinase): biochemical pActivity 8.57; cellular pActivity 7.3
- MST1R (macrophage stimulating 1 receptor): biochemical pActivity 8.05

Compound: SYN1143
